# MCB-613

Organism: Homo sapiens
Source: Probes & Drugs

Targets (9):
- ALDH1A1 (aldehyde dehydrogenase 1 family member A1): biochemical pActivity 4.45
- FFP: biochemical pActivity 4.75
- HSP90AA1 (heat shock protein 90 alpha family class A member 1): biochemical pActivity 4.9
- HTT (huntingtin): biochemical pActivity 4.65
- LMNA (lamin A/C): biochemical pActivity 5.35
- MAPT (microtubule associated protein tau): biochemical pActivity 5.0
- PF3D7_1443900: biochemical pActivity 5.04
- RORC (RAR related orphan receptor C): biochemical pActivity 5.5
- TGR: biochemical pActivity 4.35
